phospholipid-hydroperoxide glutathione peroxidase activity
Danio rerio, Gene Ontology annotations

Catalysis of the reaction: a hydroperoxy polyunsaturated fatty acid + 2 glutathione = a hydroxy polyunsaturated fatty acid + glutathione disulfide + H2O.

Identifier: GO:0047066
Parent terms: is a peroxidase activity
Aspect: molecular function
Evidence codes: IBA biological aspect of ancestor; IEA electronic annotation

Genes annotated directly (3):
- gpx2 (glutathione peroxidase 2): enables, IEA
- gpx4a (glutathione peroxidase 4a): enables, IEA; IBA
- gpx4b (glutathione peroxidase 4b): enables, IEA; IBA
